Disease: syndromic microphthalmia 11
Species: Rattus norvegicus
Database: Rat Genome Database disease ontology annotations
Description: A syndromic microphthalmia characterized by microphthalmia, cleft lip and palate, and agenesis of the corpus callosum that has material basis in homozygous or compound heterozygous mutation in VAX1 on chromosome 10q25.3.
Identifier: DOID:0111804
Synonyms: MCOPS11; VAX1-RELATED CONDITION
Parent terms: is a syndromic microphthalmia
Evidence codes: ISO sequence orthology

Genes annotated directly (1):
- Vax1 (ventral anterior homeobox 1): ISO from OMIM; ISO from ClinVar PMID:25741868
